Phosphorylation of the APC/C
Homo sapiens, Harmonizome dataset Reactome Pathways

Link: http://www.reactome.org/PathwayBrowser/#/R-HSA-176412
Set type: pathway
Association: protein-pathway associations from curated pathways
Measurement: association by literature curation

Genes (17):
- ANAPC1 (anaphase promoting complex subunit 1)
- ANAPC10 (anaphase promoting complex subunit 10)
- ANAPC11 (anaphase promoting complex subunit 11)
- ANAPC2 (anaphase promoting complex subunit 2)
- ANAPC4 (anaphase promoting complex subunit 4)
- ANAPC5 (anaphase promoting complex subunit 5)
- ANAPC7 (anaphase promoting complex subunit 7)
- CCNB1 (cyclin B1)
- CDC16 (cell division cycle 16)
- CDC23 (cell division cycle 23)
- CDC26 (cell division cycle 26)
- CDC27 (cell division cycle 27)
- CDK1 (cyclin dependent kinase 1)
- PLK1 (polo like kinase 1)
- UBE2C (ubiquitin conjugating enzyme E2 C)
- UBE2D1 (ubiquitin conjugating enzyme E2 D1)
- UBE2E1 (ubiquitin conjugating enzyme E2 E1)
